# meiotic spindle midzone assembly (GO:0051257)

Organism: Mus musculus
Source: miEAA, GO Annotations indirect mature

microRNAs (1):
- mmu-miR-301b-3p
